# fatty acid beta-oxidation

Organism: Drosophila melanogaster
Source: Gene Ontology annotations
Aspect: biological process
Evidence codes: IBA biological aspect of ancestor; IDA direct assay; IEA electronic annotation; IMP mutant phenotype; ISS sequence or structural similarity; NAS non-traceable author statement; TAS traceable author statement

A fatty acid oxidation process that results in the complete oxidation of a long-chain fatty acid. Fatty acid beta-oxidation begins with the addition of coenzyme A to a fatty acid, and occurs by successive cycles of reactions during each of which the fatty acid is shortened by a two-carbon fragment removed as acetyl coenzyme A; the cycle continues until only two or three carbons remain (as acetyl-CoA or propionyl-CoA respectively).

Genes annotated directly (32):
- CG4594 (uncharacterized protein): acts upstream of or within, ISS | involved in, IBA
- CG17544 (uncharacterized protein): involved in, IEA; ISS PMID:22758915
- CG4586 (uncharacterized protein): involved in, IEA; ISS PMID:22758915
- ACOX1 (acyl-CoA oxidase 1): involved in, IEA; ISS PMID:22758915
- yip2 (yippee interacting protein 2): involved in, ISS; IBA
- Abcd1 (ATP binding cassette subfamily D member 1): involved in, IBA
- Dci (Dodecenoyl-CoA delta-isomerase): involved in, ISS; IBA
- CG4592 (uncharacterized protein): acts upstream of or within, ISS | involved in, IBA
- CG4598 (uncharacterized protein): acts upstream of or within, ISS | involved in, IBA
- ScpX (Sterol carrier protein X-related thiolase): involved in, ISS
- CG3699 (uncharacterized protein): involved in, NAS PMID:22758915
- Echs1 (Enoyl-CoA hydratase, short chain 1): involved in, ISS; IBA
- Mtpbeta (Mitochondrial trifunctional protein beta subunit): involved in, IMP PMID:22342726; IBA
- Abcd3 (ATP binding cassette subfamily D member 3): involved in, IBA
- Acox57D-p (acyl-Coenzyme A oxidase at 57D proximal): involved in, IEA; ISS PMID:22758915
- Acat1 (Acetyl-CoA acetyltransferase 1): involved in, ISS
- whd (withered): acts upstream of, TAS PMID:18521119 | involved in, IEA
- CG8778 (uncharacterized protein): involved in, IBA
- CG17597 (uncharacterized protein): involved in, ISS
- Acox3 (Acyl-CoA oxidase 3): involved in, IEA; ISS PMID:22758915
- CROT (Carnitine O-octanoyltransferase): involved in, ISS PMID:22758915
- CPT2 (Carnitine palmitoyltransferase 2): involved in, IMP PMID:25588812; IBA; IEA
- Mfe2 (peroxisomal Multifunctional enzyme type 2): involved in, IBA; IEA
- Etf-QO (Electron transfer flavoprotein-ubiquinone oxidoreductase): involved in, IMP PMID:22580358
- wal (walrus): involved in, IDA PMID:22580358
- Mcad (Medium-chain acyl-CoA dehydrogenase): involved in, IEA
- CG9577 (uncharacterized protein): involved in, NAS PMID:22758915; IEA
- CRAT (Carnitine O-Acetyl-Transferase): involved in, NAS PMID:22758915
- CG4860 (uncharacterized protein): involved in, ISS PMID:22758915
- Etfb (Electron transfer flavoprotein beta subunit): involved in, IDA PMID:22580358; IEA
- Mtpalpha (Mitochondrial trifunctional protein alpha subunit): involved in, IMP PMID:22342726; IEA; ISS; IBA
- Acox57D-d (acyl-Coenzyme A oxidase at 57D distal): involved in, IEA; ISS PMID:22758915

Further genes annotated to more specific terms (5):
- Arc42 (Activator-recruited cofactor subunit 42)
- CG9547 (uncharacterized protein)
- Egm (Enigma)
- Acadvl (Acyl-CoA dehydrogenase very long chain)
- CG5265 (uncharacterized protein)

Identifier: GO:0006635
Parent terms: is a fatty acid catabolic process; is a fatty acid oxidation
Child terms with annotated genes: fatty acid beta-oxidation using acyl-CoA dehydrogenase (8); fatty acid beta-oxidation using acyl-CoA oxidase (9)
